# NSC88915

Organism: Homo sapiens
Source: DSigDB
Evidence: PubChem bioassay activity

Targets (1):
- RNASEH1 (ribonuclease H1)
